Gene set: Regulatory T(Treg) cell_Thymus_Human
Species: Homo sapiens
Database: Harmonizome dataset CellMarker Gene-Cell Type Associations
Description: Regulatory T(Treg) cell cell from Thymus tissue from Human (CL_0000815) (CellMarker)
Set type: cell type
Association: gene-cell type associations by data aggregation
Measurement: association by data aggregation

Genes (8):
IKZF4, FOXP3, PRDM1, PTGIR, MIR155HG, PLN, GNG8, CTLA4
